Organism: Bos taurus
Source: Gene Ontology annotations
Aspect: biological process
Evidence codes: IBA biological aspect of ancestor

Genes annotated directly (2):
- A0A3Q1LVG5: involved in, IBA
- SVIP (small VCP interacting protein): involved in, IBA

GO term: negative regulation of VCP-NPL4-UFD1 AAA ATPase complex assembly
Any process that stops, prevents or reduces the frequency, rate or extent of VCP-NPL4-UFD1 AAA ATPase complex assembly.
Identifier: GO:1904240
Synonyms: down regulation of p97-Ufd1-Npl4 complex assembly; down regulation of p97-Ufd1-Npl4 complex formation; down regulation of VCP-NPL4-UFD1 AAA ATPase complex assembly; down regulation of VCP-NPL4-UFD1 AAA ATPase complex formation; down-regulation of p97-Ufd1-Npl4 complex assembly; down-regulation of p97-Ufd1-Npl4 complex formation
Parent terms: is a negative regulation of protein-containing complex assembly; is a regulation of VCP-NPL4-UFD1 AAA ATPase complex assembly
Regulates: negatively regulates VCP-NPL4-UFD1 AAA ATPase complex assembly
